Relations of Homo sapiens NELL2 in curated interaction databases, through Pathway Commons

NELL2 interacts with ARX (IntAct/BioGRID) [PMID 21653829]; ASPH (IntAct/BioGRID) [PMID 28514442, 33961781]; ATN1 (IntAct/BioGRID/HPRD) [PMID 16713569]; ATP5IF1 (IntAct/BioGRID) [PMID 28514442, 33961781]; ATXN7 (IntAct/BioGRID) [PMID 21078624]; CACNA1A (IntAct/BioGRID) [PMID 21078624]; CEP170 (BioGRID) [PMID 33961781]; CEP44 (IntAct/BioGRID) [PMID 28514442, 33961781]; COLEC11 (IntAct/BioGRID) [PMID 26186194, 28514442, 33961781]; CORO1A (IntAct/BioGRID) [PMID 28514442, 33961781]; CTC1 (IntAct/BioGRID) [PMID 28514442, 33961781]; CUL3 (BioGRID) [PMID 35563538]; DEFB136 (BioGRID) [PMID 33961781]; DYRK1A (IntAct) [PMID 35914814]; EGFL7 (IntAct/BioGRID) [PMID 28514442, 33961781]; EMILIN2 (IntAct/BioGRID) [PMID 28514442, 33961781]; FBXO2 (BioGRID) [PMID 33961781]; GFI1B (IntAct/BioGRID/HPRD) [PMID 16713569]; HOXA1 (IntAct/BioGRID) [PMID 21653829, 32296183]; KIF18B (IntAct/BioGRID) [PMID 28514442, 33961781]; LTBP4 (IntAct/BioGRID) [PMID 28514442, 33961781]; MATN2 (IntAct/BioGRID) [PMID 28514442, 33961781]; MBD1 (IntAct/BioGRID) [PMID 21653829]; NELL1 (BioGRID) [PMID 33961781]; NICOL1 (IntAct/BioGRID) [PMID 28514442, 33961781].
NELL2 interacts with NUFIP2 (IntAct/BioGRID) [PMID 21653829]; PAX3 (IntAct/BioGRID) [PMID 28514442, 33961781]; POC1A (IntAct/BioGRID) [PMID 28514442, 33961781]; POC1B (IntAct/BioGRID) [PMID 28514442, 33961781]; POLRMT (IntAct/BioGRID) [PMID 28514442, 33961781]; PRKAR1A (IntAct/BioGRID) [PMID 21900206]; PXDN (IntAct/BioGRID) [PMID 28514442, 33961781]; RNF40 (IntAct/BioGRID) [PMID 28514442, 33961781]; ROBO3 (IntAct/DIP) [PMID 26586761]; SEH1L (IntAct/BioGRID) [PMID 28514442, 33961781]; SHANK3 (IntAct/BioGRID) [PMID 21653829]; SLURP1 (BioGRID) [PMID 33961781]; ST13 (BioGRID) [PMID 33961781]; TGFBR2 (IntAct) [PMID 32814053]; TGOLN2 (BioGRID) [PMID 35696571]; TRAF7 (IntAct/BioGRID) [PMID 28514442, 33961781]; TRIM33 (BioGRID) [PMID 31753913]; TYW3 (IntAct/BioGRID) [PMID 28514442, 33961781]; VIRMA (BioGRID) [PMID 29507755]; ZBTB40 (IntAct/BioGRID) [PMID 28514442, 33961781]; ZBTB9 (IntAct/BioGRID) [PMID 28514442, 33961781]; ZFP41 (IntAct/BioGRID) [PMID 26186194, 28514442, 33961781]; ZNF101 (IntAct/BioGRID) [PMID 28514442, 33961781]; ZNF136 (IntAct/BioGRID) [PMID 28514442]; ZNF408 (IntAct/BioGRID) [PMID 28514442, 33961781].
NELL2 interacts with ZNF627 (IntAct/BioGRID) [PMID 28514442, 33961781].